Organism: Nakaseomyces glabratus CBS 138
Source: Gene Ontology annotations
Aspect: biological process
Evidence codes: IEA electronic annotation

Genes annotated directly (1):
- CWH41 (mannosyl-oligosaccharide glucosidase): acts upstream of or within, IEA

GO term: N-glycan processing
The conversion of N-linked glycan (N = nitrogen) structures from the initially transferred oligosaccharide to a mature form, by the actions of glycosidases and glycosyltransferases. The early processing steps are conserved and play roles in glycoprotein folding and trafficking.
Identifier: GO:0006491
Synonyms: N-linked glycoprotein maturation
Parent terms: is a glycoprotein biosynthetic process; part of protein N-linked glycosylation
